Organism: Homo sapiens
Source: RegNetwork

Targets (35):
ADAM17, APH1A, APOD, ASPH, CHUK, DLL1, DLL3, DLL4, DTX1, DTX2, DTX3, DTX3L, DTX4, DVL1, DVL2, DVL3, HES1, JAG1, JAG2, KAT2B, LFNG, MAML1, MAML2, MAML3, MFNG,
NCSTN, NUMB, NUMBL, PSEN1, PSEN2, PSENEN, RBPJ, RBPJL, RFNG, SNW1

Regulator: NOTCH3 (notch receptor 3)
